# down 10uM gefitinib vs ctrl KG-1 (Human) [22115753]

Organism: Homo sapiens
Source: Enrichr library SILAC Phosphoproteomics
Set type: proteins whose phosphorylation changes after a perturbation
Resource: http://amp.pharm.mssm.edu/lib/keacommandline.jsp

Genes (26):
PTPN6, PTPN11, PPP1CA, PLEKHG3, EIF4F, GCSAML, NFYA, HNRNPA1, FYTTD1, SYK, CBL, EIF4G3, COPS8, TAGLN2, BTK, PRKCD, EIF4G1, VIM, ITSN2, DOK1, ADD3, CD34, RPS6, MIDEAS, PAG1,
MORC3

Study: PMID:22115753
